Organism: Mus musculus
Source: Rat Genome Database disease ontology annotations
Evidence codes: IAGP association of genotype and phenotype

Genes annotated directly (1):
- Gon4l (gon-4 like): IAGP from MouseDO

Further genes annotated to more specific terms (6):
- Pik3r1 (phosphoinositide-3-kinase regulatory subunit 1)
- Kdr (kinase insert domain protein receptor)
- Uchl1 (ubiquitin carboxy-terminal hydrolase L1)
- Mtus1 (mitochondrial tumor suppressor 1)
- Mir155 (microRNA 155)
- Ptgs1 (prostaglandin-endoperoxide synthase 1)

Disease: salivary gland cancer
An oral cavity cancer that is located in the salivary gland.
Identifier: DOID:8850
Synonyms: cancer of salivary gland; malignant neoplasm of salivary gland; malignant tumor of the salivary gland
Parent terms: is a oral cavity cancer; is a Salivary Gland Neoplasms
Child terms with annotated genes: salivary gland carcinoma (5); epithelial-myoepithelial carcinoma (1)
